Organism: Bos taurus
Source: Gene Ontology annotations
Aspect: biological process
Evidence codes: IEA electronic annotation; ISS sequence or structural similarity

Genes annotated directly (6):
- PTN (pleiotrophin): involved in, ISS
- EMP2 (epithelial membrane protein 2): involved in, ISS
- GLUL (glutamate-ammonia ligase): involved in, ISS
- PDPK1 (3-phosphoinositide dependent protein kinase 1): involved in, IEA
- RHOJ (ras homolog family member J): involved in, IEA
- SEMA4A (semaphorin 4A): involved in, IEA

Further genes annotated to more specific terms (91):
- ATP5F1A (ATP synthase F1 subunit alpha)
- JUP (junction plakoglobin)
- HIF1A (hypoxia inducible factor 1 subunit alpha)
- KLF4 (KLF transcription factor 4)
- RAC1 (Rac family small GTPase 1)
- ABL1 (ABL proto-oncogene 1, non-receptor tyrosine kinase)
- FGF2 (fibroblast growth factor 2)
- ITGB1BP1 (integrin subunit beta 1 binding protein 1)
- ETS1 (ETS proto-oncogene 1, transcription factor)
- KDR (kinase insert domain receptor)
- RIN2 (Ras and Rab interactor 2)
- HMOX1 (heme oxygenase 1)
- GATA2 (GATA binding protein 2)
- NRP1 (neuropilin 1)
- GDF2 (growth differentiation factor 2)
- ATP2B4 (ATPase plasma membrane Ca2+ transporting 4)
- PRKCA (protein kinase C alpha)
- FGFBP1 (fibroblast growth factor binding protein 1)
- SMOC2 (SPARC related modular calcium binding 2)
- VEGFA (vascular endothelial growth factor A)
- ADGRB1 (adhesion G protein-coupled receptor B1)
- EFNA1 (ephrin A1)
- AKT1 (AKT serine/threonine kinase 1)
- CIB1 (calcium and integrin binding 1)
- BMP10 (bone morphogenetic protein 10)
- FGF1 (fibroblast growth factor 1)
- GATA3 (GATA binding protein 3)
- ADAM17 (ADAM metallopeptidase domain 17)
- GADD45A (growth arrest and DNA damage inducible alpha)
- AAMP (angio associated migratory cell protein)
- BSG (basigin)
- PRKD2 (protein kinase D2)
- PLPP3 (phospholipid phosphatase 3)
- FGF18 (fibroblast growth factor 18)
- GRN (granulin precursor)
- PRCP (prolylcarboxypeptidase)
- WNT5A (Wnt family member 5A)
- PIK3C2A (phosphatidylinositol-4-phosphate 3-kinase catalytic subunit type 2 alpha)
- DNAJA4 (DnaJ heat shock protein family (Hsp40) member A4)
- TGFBR3 (transforming growth factor beta receptor 3)
- LGMN (legumain)
- ANXA1 (annexin A1)
- ZC3H12A (zinc finger CCCH-type containing 12A)
- EMC10 (ER membrane protein complex subunit 10)
- ANGPT1 (angiopoietin 1)
- HSPB1 (heat shock protein family B (small) member 1)
- APOH (apolipoprotein H)
- NOTCH1 (notch receptor 1)
- TEK (TEK receptor tyrosine kinase)
- APOE (apolipoprotein E)
- FUT1 (fucosyltransferase 1)
- FOXC2 (forkhead box C2)
- ACVRL1 (activin A receptor like type 1)
- SH3BP1 (SH3 domain binding protein 1)
- PRKD1 (protein kinase D1)
- PIK3CG (phosphatidylinositol-4,5-bisphosphate 3-kinase catalytic subunit gamma)
- HRG (histidine rich glycoprotein)
- VASH1 (vasohibin 1)
- P2RX4 (purinergic receptor P2X 4)
- TMEM201 (transmembrane protein 201)
- MMRN2 (multimerin 2)
- PTK2B (protein tyrosine kinase 2 beta)
- AKT2 (AKT serine/threonine kinase 2)
- SYNJ2BP (synaptojanin 2 binding protein)
- PIK3CD (phosphatidylinositol-4,5-bisphosphate 3-kinase catalytic subunit delta)
- DAB2IP (DAB2 interacting protein)
- SPRED1 (sprouty related EVH1 domain containing 1)
- GPLD1 (glycosylphosphatidylinositol specific phospholipase D1)
- HDAC7 (histone deacetylase 7)
- TGFB1 (transforming growth factor beta 1)
- RHOB (ras homolog family member B)
- SIRT1 (sirtuin 1)
- HDAC5 (histone deacetylase 5)
- TBXA2R (thromboxane A2 receptor)
- HDAC9 (histone deacetylase 9)
- FGF4 (fibroblast growth factor 4)
- PTPRM (protein tyrosine phosphatase receptor type M)
- KRIT1 (KRIT1 ankyrin repeat containing)
- MET (MET proto-oncogene, receptor tyrosine kinase)
- ZNF580 (zinc finger protein 580)
- CD40 (CD40 molecule)
- ANGPT4 (angiopoietin 4)
- PLCG1 (phospholipase C gamma 1)
- CSNK2B (casein kinase 2 beta)
- BCAR1 (BCAR1 scaffold protein, Cas family member)
- SRPX2 (sushi repeat containing protein X-linked 2)
- SP1 (Sp1 transcription factor)
- GREM1 (gremlin 1, DAN family BMP antagonist)
- PIK3CB (phosphatidylinositol-4,5-bisphosphate 3-kinase catalytic subunit beta)
- FGF16 (fibroblast growth factor 16)
- THBS1 (thrombospondin 1)

GO term: regulation of endothelial cell migration
Any process that modulates the rate, frequency, or extent of the orderly movement of an endothelial cell into the extracellular matrix to form an endothelium.
Identifier: GO:0010594
Parent terms: is a regulation of cell migration
Regulates: regulates endothelial cell migration
Child terms with annotated genes: positive regulation of endothelial cell migration (66); negative regulation of endothelial cell migration (28); regulation of blood vessel endothelial cell migration (54); regulation of endothelial cell chemotaxis (15)
